# NR5A2 (nuclear receptor subfamily 5 group A member 2)

Organism: Homo sapiens
Source: ChEA3 tissue library, upper GI
Content: genes co-expressed with the factor in samples of this tissue

Co-expressed genes (300):
TMEM72, YR211F11.2, ITIH3, SLC6A7, DDI1, NXPE1, ZNF965P, RP11-434H6.2, RP11-47A17.2, GAL3ST2, SPMAP2L, ELOA2, URAD, NXPE4, GSG1L, RXFP4, AC024060.1, MUC2, RP11-578F21.6, DISP2, SRD5A3P1, HIRAP1, KB-1247B1.1, RPS3P2, OAZ2,
PCDH8P1, FAM47A, FOXE3, CEACAM16, PRB1, RP11-43P8.2, KCNA6, RP11-212F11.1, RP11-560G2.2, SDHDP2, RBMXL3, CHAT, CDX2, FKBP1AP2, UGT1A13P, RP11-382N13.3, KIR3DS1, ATOH1, RP11-697N18.2, CCDC92B, AC017028.1, PVRIG2P, RP11-95J11.1, GPT, ALG1L8P,
CDC42EP3P1, DUSP8P2, RP11-241M13.2, AC104073.1, FOXD2, BCRP8, GRIN1, SOWAHA, RP11-15J10.9, NEU4, RP11-77K12.1, RP11-357K9.2, NRSN1, RP5-998G20.1, WNK2, CDX1, TRBV29OR9-2, ZNF511-PRAP1, MYO7B, CHCHD4P4, RP11-148O7.2, HAND1, CTC-344H19.6, MTCO3P9, RETNLB,
RP5-1061H20.3, REPS2, H3-4, AC129492.1, PCK1, LGALS4, RP11-7G12.2, RP11-451H23.1, FCGBP, RP11-328P23.3, AC005838.2, GP9, SPACA4, SP8, AC018867.1, WFDC6, CTB-25J19.1, HTATSF1P2, RP11-172C16.4, RP11-255H23.5, AC092384.1, MYL6BP1, DADB-127H9.10, AC096649.1, AGGF1P6,
CES3, ANGPTL8, KLK15, RP11-613E4.4, SLC32A1, RP11-823P9.3, RP11-172C16.5, TYRO3P, PTGDR, DGKQ, YTHDF1P1, TMEM238, RP11-62C3.10, KCNJ9, ABCG8, STUM, AMN, OMP, PROB1, RP11-795J1.2, RPL35AP30, ZIC3, RP11-346C16.2, RP11-641C17.1, DGKZP1,
RP11-407N17.2, CTAGE14P, RP11-440E5.1, AIFM3, ARHGEF10L, RP4-659I19.1, CTD-3222D19.2, CA7, PHGR1, CC2D1A, RP11-349G13.3, MYO1D, TRPM4, PRELID1P3, AJM1, HOXA11, CDHR1, RNF113B, SBF1P1, LEFTY1, PCNAP1, OR2A13P, SPIRE2, RP11-343B22.2, RP11-780M14.1,
ANKRD30BL, KCNV2, RP11-497H16.5, EIF4HP2, CHP2, ZFHX3, CCNJP2, RP11-354B3.1, TPM3P7, RP11-12J10.3, RP11-141C7.3, ABR, NPY4R, RP4-800G7.3, SKOR2, MAP3K10, ZG16, ABCC6, HMGA1P2, PADI2, H2AZP6, MAB21L2, TUBAL3, NEURL1, LETM1P2,
AC114812.5, NHERF4, PPP2R2DP1, GULOP, SH3GL1P2, MPST, RP11-1007J8.1, SLC25A6P3, C17orf100, SATB2, OR8D4, LLGL2, SNRNP70, UGT1A9, ZZEF1, AGGF1P2, RP11-314N13.10, UBE2FP1, ANO7, CROCC, RP11-424M22.1, RP11-476C8.2, LA16C-360H6.2, CDSN, BEST2,
MYO9B, NRARP, BICDL2, RP11-208G20.3, MAGI3, IL17RE, MYH14, ATP2A3, MYH15, CAPN15, NXPE2, RP11-807H22.6, MS4A12, CTD-2266L18.1, USP35, GUSBP8, NOTCH1, DUX4L9, EPPK1, ZBTB7A, BAIAP2L2, CCDC87, RP11-379I19.2, RAB19, ATF4P3,
ACSS2, SLC34A3, ADCY6, RP11-678G14.5, RP11-443P15.2, KLK3, KRT19P6, AC079355.1, HSD11B2, RP11-110J1.2, TRAJ33, CLIP2, SPATA13, EPS8L3, AC009299.5, GAPDHP27, THEM6, TFAP2E, AC133644.3, ARHGAP44, FRMPD2B, DUX4, BUB1P1, RP11-98J23.1, RP11-18M17.1,
RP11-181D18.4, REXO1, DGAT2L7P, LDHD, BTF3P12, RPL23AP36, RP11-169D4.4, CLDN3, HOXC12, VPS51, TRIM15, CTC-398G3.6, DTX2P1, MYO1A, CTD-2547E10.3, RP11-731D1.1, NRBF2P5, RP11-203L2.3, GOLGA2, WFDC13, RP11-178C3.8, ASAH2B, AC104389.32, RP11-525G12.1, CTD-2012J19.1,
ZNRF2, ENTPD8, AC019206.1, PSMD10P1, RP11-80H5.5, LRRC26, FBXL8, ITPKA, GPR35, TNRC18, TRIM11, SIPA1L3, PLLP, CCDC88B, UCP1, SRD5A1, KIFC2, TST, MIB2, SACK1E, MARK2P8, RP11-573M3.3, RP11-160A9.3, LONRF3, CFTR
